# PMC4557935-pone.0137461.s002.xlsx-Targets Of Up-Regulated miRNAs-Unnamed 7

Organism: Homo sapiens
Source: Enrichr library Rummagene signatures
Set type: gene sets mined from supplementary tables of open-access papers
Resource: https://rummagene.com/

Labelled up (12):
- ACSL1 (acyl-CoA synthetase long chain family member 1)
- ACSL4 (acyl-CoA synthetase long chain family member 4)
- ALCAM (activated leukocyte cell adhesion molecule)
- ALDOA (aldolase, fructose-bisphosphate A)
- ATG4B (autophagy related 4B cysteine peptidase)
- CSF1R (colony stimulating factor 1 receptor)
- CYCS (cytochrome c, somatic)
- LDHA (lactate dehydrogenase A)
- NONO (non-POU domain containing octamer binding)
- PIP4P2 (phosphatidylinositol-4,5-bisphosphate 4-phosphatase 2)
- SH2B3 (SH2B adaptor protein 3)
- THUMPD1 (THUMP domain 1 NAT10 acetyltransferase adaptor)

Study: PMC4557935
